macrophage, palatine tonsil.copy
Homo sapiens, Human Reference Atlas ASCT+B tables

Located in: diffuse lymphoid tissue; germinal center; tonsil germinal center mantle zone; tonsil germinal center
Organ: palatine tonsil.copy

Protein markers (1):
- CD14 (CD14 molecule)
